# extrinsic component of synaptic membrane

Organism: Homo sapiens
Source: SynGO

Annotated genes (2):
- OLFM1 (olfactomedin 1): PMID 25218043 (intacttissue, wb, generic, antibody)
- OLFM2 (olfactomedin 2): PMID 25218043 (intacttissue, wb, generic, antibody)

GO term: GO:0099243
